# PD225971

Organism: Homo sapiens
Source: Probes & Drugs

Targets (13):
- CASP3 (caspase 3): biochemical pActivity 4.17
- FBXO3 (F-box protein 3): biochemical pActivity 5.1
- FTL (ferritin light chain): biochemical pActivity 4.45
- GAA (alpha glucosidase): biochemical pActivity 4.4
- HSP90AA1 (heat shock protein 90 alpha family class A member 1): biochemical pActivity 5.51
- KMT2A (lysine methyltransferase 2A): biochemical pActivity 4.58
- MEN1 (menin 1): biochemical pActivity 4.58
- PF3D7_1443900: biochemical pActivity 5.37
- POLB (DNA polymerase beta): biochemical pActivity 4.15
- RORC (RAR related orphan receptor C): biochemical pActivity 4.75
- SENP6 (SUMO specific peptidase 6): biochemical pActivity 4.94
- SENP7 (SUMO specific peptidase 7): biochemical pActivity 4.89
- SENP8 (SUMO peptidase family member, NEDD8 specific): biochemical pActivity 4.97
